# oculovertebral syndrome

Organism: Drosophila melanogaster
Source: Alliance of Genome Resources disease annotations
Evidence codes: IEA electronic annotation

A syndrome characterized by variable expressivity of uveal coloboma, often associated with other ocular abnormalities, and missing vertebrae in the thoracic and/or lumber spine that has material basis in heterozygous mutation in the NR6A1 gene on chromosome 9q33.

Associated genes (1):
- Hr4 (Hormone receptor 4): implicated via orthology, IEA based on NR6A1 (Hsa)

Identifier: DOID:0070822
Synonyms: OVS
Parent terms: is a autosomal dominant disease; is a syndrome; is a Musculoskeletal Abnormalities; is a Eye Abnormalities
